Pathway: 2-Amino-3-Carboxymuconate Semialdehyde Degradation
Species: Mus musculus
Database: SMPDB, Enrichment Map gene sets
Identifier: SMP0121131
Note: members projected from human orthologs

Genes (5):
- Acmsd (amino carboxymuconate semialdehyde decarboxylase)
- Aldh8a1 (aldehyde dehydrogenase 8 family, member A1)
- Dhtkd1 (dehydrogenase E1 and transketolase domain containing 1)
- Dld (dihydrolipoamide dehydrogenase)
- Dlst (dihydrolipoamide S-succinyltransferase)
